microRNA set: CGGCCGC
Species: Gallus gallus
Database: miEAA, miRBase Seed family mature

microRNAs (1):
gga-miR-6568-5p
